Compound: MLN9708
Species: Homo sapiens
Database: Probes & Drugs

Targets (4):
- CLPP (caseinolytic mitochondrial matrix peptidase proteolytic subunit): covalent; biochemical pActivity 4.92
- PSMB1 (proteasome 20S subunit beta 1): biochemical pActivity 7.97
- PSMB2 (proteasome 20S subunit beta 2): biochemical pActivity 5.1
- PSMB5 (proteasome 20S subunit beta 5): biochemical pActivity 8.07
